microRNA set: protein O-linked glycosylation via threonine (GO:0018243)
Species: Mus musculus
Database: miEAA, GO Annotations indirect mature

microRNAs (18):
mmu-miR-1195 mmu-miR-1199-5p mmu-miR-125a-3p mmu-miR-136-5p mmu-miR-297a-5p mmu-miR-298-5p mmu-miR-3089-5p mmu-miR-3102-5p mmu-miR-323-5p mmu-miR-343 mmu-miR-3473c mmu-miR-5101 mmu-miR-669c-5p mmu-miR-669o-5p mmu-miR-692 mmu-miR-709 mmu-miR-759 mmu-miR-7b-5p
